Okapia johnstoni: curated Gene Ontology annotations
Source: UniProt-GOA
Evidence codes: ISS sequence or structural similarity

mitochondrial inner membrane (cellular component, GO:0005743)
- MT-CYB (Cytochrome b): located in, ISS
